Organism: Xenopus laevis
Source: Alliance of Genome Resources disease annotations
Evidence codes: IEA electronic annotation

Associated genes (5):
- akt1.L (AKT serine/threonine kinase 1 L homeolog): marker via orthology, IEA based on AKT1 (Hsa)
- akt1.S (AKT serine/threonine kinase 1 S homeolog): marker via orthology, IEA based on AKT1 (Hsa)
- mhc1-uaa.L (major histocompatibility complex, class I, UA alpha chain L homeolog): implicated via orthology, IEA based on HLA-A (Hsa)
- mmp13.S (matrix metallopeptidase 13 S homeolog): marker via orthology, IEA based on MMP13 (Hsa)
- nos3.L (nitric oxide synthase 3 L homeolog): implicated via orthology, IEA based on NOS3 (Hsa)

Further genes annotated to more specific terms (6):
- cdc25a.L (cell division cycle 25A L homeolog)
- cdc25c.L (cell division cycle 25C L homeolog)
- cdc25a.S (cell division cycle 25A S homeolog)
- cdc25b.S (cell division cycle 25B S homeolog)
- cdc25c.S (cell division cycle 25C S homeolog)
- cdc25b.L (cell division cycle 25B L homeolog)

Disease: vulva cancer
A female reproductive organ cancer that is located in the vulva.
Identifier: DOID:1245
Synonyms: cancer of the vulva; cancer of vulva; Ca vulva; malignant neoplasm of vulva; malignant tumor of vulva; malignant vulvar tumor
Parent terms: is a female reproductive organ cancer; is a Vulvar Neoplasms
Child terms with annotated genes: vulva carcinoma (6)
